# Sox2 (SRY (sex determining region Y)-box 2) (part 6 of 8)

Organism: Mus musculus
Source: UniBind robust binding sites
Method: ChIP-seq peaks with a well-placed motif match, within 1000 bases of a transcription start site; from most of the collection's experiments

Genes with a site, most supported first, continued:
Ogdhl, Gm25498, Anxa8, Gm49034, Gm47974, Gm20641, ENSMUSG00000089021, ENSMUSG00000115056, ENSMUSG00000086124, Cgrrf1, Gm49304, Gm49305, Gm8417, Klhl33, Pnp2, Rnase10, ENSMUSG00000115827, ENSMUSG00000091293, Or5au1, Mettl3, Trav13-2, Trav18, Traj28, Traj26, Traj25,
Traj24, Traj11, 4931414P19Rik, Cdh24, Gm17606, Bcl2l2, Gm20521, Cmtm5, Gm49378, Gmpr2, Nedd8, Rnf17, Parp4, ENSMUSG00000094250, Ift88, Micu2, ENSMUSG00000097303, Gm17109, Cab39l, Setdb2, Nup58, 1700109G14Rik, ENSMUSG00000097997, Fam124a, Fam167a,
Xkr6, Extl3, Scara5, Pbk, Scara3, Ppp2r2a, ENSMUSG00000114697, Dock5, 9930012K11Rik, Gm49288, Gm18147, Gm49002, Gm49003, Mir1971, Mtrf1, Wbp4, Sugt1, Pcdh9, ENSMUSG00000096444, Gm49026, Klf5, Gm49225, Gm22970, Gm5671, Gm17066,
ENSMUSG00000094312, Mir17, Sox21, Abcc4, Gm22379, ENSMUSG00000077661, Dnajc3, Rap2a, ENSMUSG00000115835, Gm33299, Clybl, Rpl37, Cplane1, ENSMUSG00000095663, Slc1a3, Gm29742, ENSMUSG00000115815, Retreg1, Otulin, Gm49280, Ropn1l, Gm49208, ENSMUSG00000115276, Rida, Pop1,
Pabpc1, Gm49282, Gm10384, Gm16137, Gm22353, Cthrc1, Slc25a32, Dcaf13, Gm49254, Emc2, Gm10373, Pkhd1l1, ENSMUSG00000089137, Gm23185, Gm23848, Gm9920, Gm49212, ENSMUSG00000115062, Asap1, Efr3a, Tmem71, Ndrg1, ENSMUSG00000091412, Gm7908, Ptp4a3,
ENSMUSG00000083380, ENSMUSG00000116256, Them6, Gm17189, Scrib, Spatc1, ENSMUSG00000092920, ENSMUSG00000115946, Smpd5, Fbxl6, Slc52a2, 1110038F14Rik, Apol7a, Gm22107, ENSMUSG00000068226, Nol12, Kdelr3, Pmm1, ENSMUSG00000116157, Pacsin2, Mpped1, ENSMUSG00000116409, Arhgap8, 5031439G07Rik, Ribc2,
Smc1b, Cdpf1, Pkdrej, Gtse1, Gm49472, Creld2, Alg12, Pim3, C230037L18Rik, Cntn1, ENSMUSG00000116237, Gm49173, Gm41392, Gm49506, Col2a1, Pfkm, Gm34152, Drc2, Lmbr1l, Tuba1c, Dnajc22, 1700120C14Rik, Tmbim6, Gm25897, Gm5475,
Tfcp2, Pou6f1, Gm27209, Krt79, Gm36026, Tns2, Espl1, Gm49479, Hoxc13, Mir196a-2, ENSMUSG00000102297, Cmarr, Mir148b, Zfp385a, Glyr1, Ubn1, ENSMUSG00000008658, Atf7ip2, Gspt1, ENSMUSG00000085732, Gm19571, 1700003L19Rik, Rrn3, ENSMUSG00000082277, Myh11,
Gm49530, Gm18334, Gm49521, Spag6l, Snap29, Pi4ka, AA914427, ENSMUSG00000060811, Or2l13, Or2l5, Gm20615, Gm49746, ENSMUSG00000116761, ENSMUSG00000116847, Mir8095, ENSMUSG00000084439, ENSMUSG00000098103, Trp63, Cldn1, Uts2b, Fgf12, Atp13a4, Atp13a3, Acap2, Senp5,
Ubxn7, Rubcn, Muc13, E130310I04Rik, 1600019K03Rik, Gm49653, Gm49662, Slc15a2, ENSMUSG00000116797, Gm15713, Gramd1c, Gm15591, Cd96, Morc1, Alcam, Nxpe3, Abi3bp, Gm27001, Gm25986, Stx19, Gm22769, Cadm2, Gbe1, Gm49660, Gm49659,
Gm15555, Gm31258, Mir125b-2, ENSMUSG00000102854, Gm49589, Btg3, Krtap13-23, Krtap22-2, Gm49689, Eva1c, Cfap298, ENSMUSG00000116607, Ifngr2, Gm49725, Cbr1, Cldn14, ENSMUSG00000116838, Tiam2, ENSMUSG00000096200, 3300005D01Rik, Serac1, Gtf2h5, Fndc1, ENSMUSG00000117290, Qki,
A230009B12Rik, Agpat4, Acat3, Sod2, ENSMUSG00000116718, Gm7177, Eif3s6-ps3, ENSMUSG00000093531, Vmn2r127, Vmn2r-ps120, Vmn2r-ps121, Zfp677, Zfp54, Zfp51, Gm49691, ENSMUSG00000049202, Zfp40, Elob, Prss33, Ccnf, Bricd5, Tbl3, Rps2, Snora64, Snora78,
ENSMUSG00000090101, Msrb1, Jpt2, Tsr3, Gnptg, Metrn, Gm50367, Fbxl16, Wdr90, Gm16278, Mir3083, Ilrun, ENSMUSG00000066170, ENSMUSG00000097714, Mapk14, Gm50242, Wdr4, Gm50103, ENSMUSG00000013562, Gm50108, Gm50225, Hsf2bp, Cyp4f15, Zfp871, ENSMUSG00000091968,
ENSMUSG00000117373, Gm7059, ENSMUSG00000098621, Smim40, Zbtb22, Pfdn6, Wdr46, Mir219a-1, Gm26940, Mir219c, Ehmt2, Slc44a4, Vars1, Abhd16a, ENSMUSG00000092368, H2-T13, ENSMUSG00000092224, H2-T7, ENSMUSG00000099318, Or2i1, Or5v1, Gm18522, Or2h15, Esp1, Rhag,
Enpp4, 1600014C23Rik, Crip3, Bicral, Taf8, Tomm6, Tomm6os, Gm49893, Gm18735, Plcl2, Tbc1d5, Gm5094, Efhb, Gm37966, ENSMUSG00000117249, Safb2, Micos13, Ranbp3, Ndufa11, Gm49887, Alkbh7, Gtf2f1, ENSMUSG00000109739, Dennd1c, Pdzph1,
Gm49853, Ankrd12, ENSMUSG00000117186, Gm49910, Gm49916, Ndc80, Mettl4-ps1, Lclat1, Xdh, Ttc27, Gm31818, Rasgrp3, Strn, Heatr5b, Gpatch11, Qpct, Gm33055, ENSMUSG00000117415, Eml4, ENSMUSG00000117431, Gm49967, Zfp36l2, Rpl31-ps16, Gm28528, ENSMUSG00000087710,
Ttc7, 4833418N02Rik, Msh6, Gm49995, Zfp438, Gm16147, ENSMUSG00000117548, ENSMUSG00000117359, Fzd8, ENSMUSG00000117349, Gm4834, Colec12, Greb1l, Esco1, Rbbp8, Rmc1, Lama3, Gm29200, Aqp4, Dsc2, Gm16090, B4galt6, Trappc8, Ccdc178, Dtna,
Mir187, Tpgs2, AW554918, Gm25396, Gm5969, Gypc, Brd8dc, Snhg4, Gm50371, Gm50405, ENSMUSG00000080529, Slc35a4, E230025N22Rik, ENSMUSG00000095604, Pcdhb7, Pcdhb8, Pcdhb19, Pcdhb22, Pcdhga5, Pcdhga7, Pcdhgb5, Pcdh1, Pcdh12, ENSMUSG00000099111, ENSMUSG00000099157,
ENSMUSG00000085289, Gm50397, Plac8l1, ENSMUSG00000084959, Myot, Gm38337, ENSMUSG00000046487, Cdo1, Gm49971, Gm49973, Ftmt, Gm50361, Ctxn3, ENSMUSG00000089095, Mir6355, Iigp1c, Rbm22, Pdgfrb, Slc26a2, Gm50172, Prdx1-ps, Gm50354, Gm50353, Mir122, Lman1,
Afg3l2, Ptpn2, Cep192, ENSMUSG00000117891, 4930503L19Rik, Stard6, Mbd1, Dym, Pias2, St8sia5, Gm26014, Ark2n, ENSMUSG00000056682, Pstpip2, Slc14a2, Gm25824, Adnp2, Rbfa, Gm37015, Ctdp1, Sall3, ENSMUSG00000089760, Gm50386, Cbln2, Gm5691,
Rttn, Mir6359, Gm50204, ENSMUSG00000117739, Tmem134, Aip, Rps6kb2, Pcx, Rce1, Sptbn2, Zdhhc24, Sf3b2, Gm50203, Drap1, AI837181, Gm16538, ENSMUSG00000098543, ENSMUSG00000098974, ENSMUSG00000098986, ENSMUSG00000094281, Znhit2, Vps51, Gm50198, ENSMUSG00000052188, Macrod1,
Plaat5, ENSMUSG00000118261, Gm50139, Ubxn1, ENSMUSG00000024658, ENSMUSG00000117700, Lrrc10b, A430093F15Rik, Ms4a4a, Ms4a6b, ENSMUSG00000100529, Or5an8-ps1, Or5an1c, ENSMUSG00000117711, ENSMUSG00000118126, Ostf1, D030056L22Rik, Gm50130, Gm50445, Cfap95, Gm50301, ENSMUSG00000095097, ENSMUSG00000104890, Gm50378, Gm26046,
Sgms1os1, Ifit3b, Mir1950, Btaf1, Hhex, Gm23300, Cyp2c52-ps, Pdlim1, Tm9sf3, Pgam1, Gm23113, Mms19, Ubtd1, Ankrd2, 4933411K16Rik, Nkx2-3, Cutc, Cox15, Gm24400, Erlin1, Chuk, Scd3, Sema4g, Gm50196, Trim8,
Pdcd11, Atp5mk, Calhm2, Gm50444, Gm50393, Habp2, Gm32492, Adrb1, Gm50285, Eno4, ENSMUSG00000043623, Fam204a, Nanos1, Csf2ra, Gm22005, Rpp38, ENSMUSG00000082580, Ccdc3, Upf2, Proser2, Gm24340, ENSMUSG00000075534, Ankrd16, Gm37824, Gm37356,
Gm37697, Gm38273, Gm38257, ENSMUSG00000085193, Nebl, ENSMUSG00000081139, ENSMUSG00000080846, ENSMUSG00000083453, ENSMUSG00000085330, Pnpla7, Tor4a, Npdc1, Inpp5e, Surf6, Rxra, Olfm1, Gfi1b, Ak8, Spaca9, Gle1, Nup188, Dolk, Aif1l, Pomt1, ENSMUSG00000086216,
Swi5, Dpm2, 6330409D20Rik, Zbtb34, C230014O12Rik, Glt6d2, Or1j21, ENSMUSG00000081591, ENSMUSG00000077756, Gm44283, ENSMUSG00000108210, Mir181b-2, Arpc5l, Scai, ENSMUSG00000098367, ENSMUSG00000099117, Gm13470, ENSMUSG00000083866, Gm13491, Rbm43, Nmi, Pkp4, Tanc1, Gm13574, Gm13571,
Ifih1, Cobll1, ENSMUSG00000086881, Slc38a11, Gm13631, Erich2, Slc25a12, Hat1, Dlx1, Dlx1as, Dlx2, Gm13663, Pdk1, Gm13746, Scrn3, Cirsr, Hoxd12, Hoxd10, Gm28793, Hoxd9, Hoxd8, ENSMUSG00000100303, Nfe2l2, E030042O20Rik, Rbm45,
Plekha3, Zfp385b, ENSMUSG00000084101, ENSMUSG00000083284, ENSMUSG00000080949, Or5ak22, Or5ar1, ENSMUSG00000111834, Or5m3b, Or5t17, ENSMUSG00000082417, ENSMUSG00000083688, Or5w15, Or4p19, Or4a27, Or4c120, Or4a47, Or4c10, Or4c126, Madd, Lrp4, Alkbh3os1, Gm13799, Prr5l, Gm13905,
ENSMUSG00000085417, Fjx1, Cd44, Abtb2, Nat10, ENSMUSG00000081010, Depdc7, Rcn1, ENSMUSG00000083425, Gm13913, Gm20638, Gm13936, Or4f52, Or4g7, Or4k51, Olfr1319-ps1, Nop10, Gm22676, Gm28492, Gm28493, 3110099E03Rik, Fsip1, Srp14, ENSMUSG00000084028, Ccdc9b,
Dll4, Chac1, Rtf1, Gm25857, Mapda, Lcmt2, Ppip5k1, Ell3, Mfap1b, Duoxa2, Duox2, ENSMUSG00000053615, Fam227b, Hdc, ENSMUSG00000103957, Gm29010, ENSMUSG00000082350, Zc3h8, ENSMUSG00000082339, Gm10762, Chchd5, Gm56350, A730036I17Rik, ENSMUSG00000086637, Gm24451,
Snord110, ENSMUSG00000082985, Ubox5, Fastkd5, Slc23a2, 9630028H03Rik, Gm14056, ENSMUSG00000082849, Ndufaf5, Esf1, ENSMUSG00000074763, Rpl26-ps5, Pcsk2os2, Snord17, Smim26, Gm14093, A930019D19Rik, ENSMUSG00000098763, ENSMUSG00000080844, Gm14120, Nxt1, Cstdc2, ENSMUSG00000074837, Zfp442, Abhd12,
Angpt4, Slc52a3, 6820408C15Rik, Gm27343, Defb36, Ttll9, Ccm2l, ENSMUSG00000089499, Bpifa5, Bpifb5, Pigu, Mir695, ENSMUSG00000085317, Gm25129, Gm14221, Gm5270, Ptprtos, Gtsf1l, ENSMUSG00000096635, Oser1, Ttpal, Wfdc2, ENSMUSG00000088226, Cd40, Gm11460,
Stau1, ENSMUSG00000086348, Tshz2, ENSMUSG00000085158, Rab22a, Ppp4r1l-ps, Prelid3b, Gm14392, Phactr3, Sycp2, Rbbp8nl, Slc17a9, Arfgap1, Slc2a4rg-ps, Abhd16b, Dnajc5, Prpf6, ENSMUSG00000103881, Gm38298, 1700008P02Rik, C030034L19Rik, Fabp12, ENSMUSG00000104177, Gm17119, E2f5,
Gm38151, ENSMUSG00000104411, Mir124a-2, ENSMUSG00000096391, Gm43834, Gm18426, ENSMUSG00000074664, Gm33051, Gm38197, Prkci, Pex5l, ENSMUSG00000106584, Gm43667, Gm42692, Gm57858, Gm43205, Bltp1, Bbs12, Fgf2, Intu, Plk4, ENSMUSG00000105297, Gm37835, Gm18843, Gm37498,
Gm37203, Rab33b, Gm38200, Cog6, Gm43803, ENSMUSG00000085174, Trpc4, Supt20, Commd2, ENSMUSG00000105003, Gm43730, Gm20128, Selenot, Gm8325, Vmn2r-ps9, Kcnab1, ENSMUSG00000103513, Lekr1, Gm42568, Gm25919, 4930402C01Rik, Mfsd1, ENSMUSG00000088794, Serpini1, Gm18952,
4921511C10Rik, Gm3513, Glrb, Tdo2, Lrat, Rbm46os, Bcan, Mef2d, ENSMUSG00000103574, Gm42814, ENSMUSG00000078684, Pklr, Scamp3, Muc1, Krtcap2, Trim46, ENSMUSG00000086389, Chrnb2, Jtb, Crtc2, S100a13, Lce6a, Gm38078, Gm37361, Crnn,
Tchh, Tdrkh, Mrpl9, Oaz3, BC021767, Psmb4, Mir8099-1, Hormad1, Prpf3, Gm26594, Mrps21, C920021L13Rik, H2ac18, Gm20634, ENSMUSG00000105610, Polr3gl, Rpl21-ps11, Rnf115, Polr3c, Cd160, Gm43222, Pde4dip, Gm12431, Gm12433, Gm12432,
Gm43120, Man1a2, ENSMUSG00000082415, Gm42679, Gm33866, ENSMUSG00000089075, Olfml3, Gm10964, Gm42699, Slc16a1, Mov10, ENSMUSG00000105355, Chil3, Gm43071, Eps8l3, Sort1, Gm43099, Psrc1, Gm12522, Eeig2, Gm25681, ENSMUSG00000104703, Gm4332, Gm18384, Gm4610,
Gm43744, Sec24d, Gm42824, Ndst4, ENSMUSG00000105469, Gm43751, Larp7, Zgrf1, Gm42587, Tifa, Gm43654, Ap1ar, Gm43072, Mcub, Gm43349, Hadh, ENSMUSG00000087877, Aimp1, Tbck, Gm23196, ENSMUSG00000106130, Ppp3ca, Ddit4l, Metap1, Gm43612,
Clca3a1, Clca4a, Znhit6, Gm43408, Mcoln3, 4930555A03Rik, Adgrl4, Miga1, St6galnac3, Msh4, AI606473, Cryz, Tyw3, Negr1, ENSMUSG00000085084, ENSMUSG00000086708, ENSMUSG00000102322, Lrrc40, Gm43362, Gm43487, ENSMUSG00000083186, Gm26436, Gm11827, ENSMUSG00000081490, ENSMUSG00000080663,
Rbm12b1, Slc26a7, Mir6400, Nbn, Cpne3, Nkain3, Gm11876, Gm11922, Ndufb6, 4933428C19Rik, Kif24, Nudt2, Enho, Gba2, Rgp1, ENSMUSG00000085351, ENSMUSG00000084274, ENSMUSG00000086211, ENSMUSG00000102880, Gm12678, Frmpd1os, ENSMUSG00000088892, Sec61b, Erp44, Invs,
Plppr1, Zfp189, Mrpl50, Pgap4, Abca1, ENSMUSG00000084970, Gm23745, Gm12510, Txn1, Svep1, Or2k2, Mup-ps26, Bspry, ENSMUSG00000086139, Zfp618, Orm1, Orm2, Akna, Whrn, Atp6v1g1, Gm11217, Gm11233, ENSMUSG00000081438, ENSMUSG00000081067, Dmac1,
Gm11246, Gm11185, Gm13273, Gm49890, Wincr1, Cdkn2b, Gm12609, Gm12610, Gm12667, Tusc1, Gm12655, Hook1, 9530080O11Rik, ENSMUSG00000083880, Gm12695, Tm2d1, ENSMUSG00000088548, Angptl3, Atg4c, ENSMUSG00000086096, Gm12795, Gm17662, Fyb2, ENSMUSG00000083780, Gm12731,
Cdcp2, Lrrc42, Ift25, Czib, Zyg11b, Calr4, Eps15, Gm12808, Gm12830, Gm24045, Efcab14, ENSMUSG00000086417, ENSMUSG00000095805, Gm12998, Dynlt4, Btbd19, Slc6a9, Zfp691, Gm37817, Col9a2, Rlf, Trit1, Mycbp, Rragc, Gm12905,
Gm12915, Dnali1, Snip1, Gm12937, Gm12939, Gjb5, 1700086P04Rik, Tmem54, Fabp3, ENSMUSG00000073752, Snrnp40, Nkain1, Gm12971, ENSMUSG00000093793, Slc9a1, Mir5122, ENSMUSG00000086850, Syf2, ENSMUSG00000088614, Rap1gap, Ece1, ENSMUSG00000078519, Ddost, Atp13a2, Crocc,
Szrd1, ENSMUSG00000085395, Spen, Gm13062, Vps13d, Gm13226, Zfp992, Zfp981, Rex2, ENSMUSG00000082248, Zfp534, Mfn2, ENSMUSG00000084807, Spsb1, Vamp3, Klhl21, Espn, Rpl22, Gm13174, A430005L14Rik, Prdm16, Prdm16os, Pank4, Prkcz, Ssu72,
Atad3a, Atad3aos, Vwa1, Ccnl2, Mxra8, Mxra8os, Acap3, Pusl1, Gm25982, Ttll10, Gm13648, ENSMUSG00000104891, Ankib1, Mterf1b, Steap1, Gm23838, ENSMUSG00000080515, Adam22, Rundc3b, Gm15611, Dmtf1, Grm3, Gm29066, Gm43719, ENSMUSG00000104638,
Sema3e, Gm43519, Sema3c, Cd36, Gm32102, Rsbn1l, Gsap, Pmpcb, Kmt2e, ENSMUSG00000106133, Atg9b, Wdr86, 2900005J15Rik, Galnt11, Xrcc2, ENSMUSG00000105422, Rnf32, Dnajb6, Tyms, Tmem214, Zfp513, Mrpl33, ENSMUSG00000107078, Gm43694, Prr14l,
Ywhah, Tmem129, Tacc3, Gm25918, Gm42867, ENSMUSG00000080556, Mir3097, Cpz, Grpel1, 2210406O10Rik, Gm42506, Stx18, Tmem128, Gm22779, Prom1, Gm42966, ENSMUSG00000105136, Gm43506, Gm43508, Mir218-1, Gm20700, Gm43341, ENSMUSG00000077696, Gm10440, Gm18451,
Gm42635, Gm42976, Gm43042, Gm43382, Rell1, ENSMUSG00000083100, ENSMUSG00000097640, ENSMUSG00000106205, Rfc1, Lias, Gm43004, ENSMUSG00000082420, Gm42737, ENSMUSG00000106837, Gm42736, Gm43499, 1700071G01Rik, Gm42571, Ociad1, ENSMUSG00000087250, Scfd2, Lnx1, Gm42575, ENSMUSG00000106756, Clock,
Gm42666, Srp72, Gm19060, ENSMUSG00000106611, 1700031L13Rik, Tmprss11d, Gm43370, Sult1b1, Csn1s2a, Csn3, Mkrn1-ps1, Alb, Rassf6, Btc, Cxcl10, Fras1, ENSMUSG00000105801, ENSMUSG00000104545, ENSMUSG00000089809, 2310034O05Rik, Abraxas1, Gm43514, Gm43302, Gbp6, ENSMUSG00000084878,
ENSMUSG00000098703, Gm43422, Ephx4, Gm42902, Gm43592, Ccdc18, Dr1, Rnf212, ENSMUSG00000106028, Chfr, Ep400, Gm15559, Gm15989, ENSMUSG00000104538, ENSMUSG00000099010, Crybb1, Tpst2, Gm43758, Gm22740, 2900026A02Rik, Wscd2, Usp30, Ankrd13a, 4930515G01Rik, Oasl2,
ENSMUSG00000086849, Gcn1, Cit, Gm42473, Gm14508, Gm14507, Gm13839, ENSMUSG00000086047, Fbxo21, ENSMUSG00000088085, 1700021F13Rik, Slc8b1, Vps29, Rad9b, Gm43411, Cfap251, Gm42907, Hip1r, Ncor2, Slc15a4, Gm43474, ENSMUSG00000105271, Gm43482, Gm6598, Gm42885,
Limk1, Mettl27, Wbscr25, Mlxipl, ENSMUSG00000106190, Pcolce, Cyp3a13, ENSMUSG00000104668, Amz1, ENSMUSG00000104836, Gm7291, ENSMUSG00000079109, Rnf6, Cdk8, Gm43461, Gm43156, Slc46a3, Gm15409, Gm15406, Gm43150, Wdr95, Gm43298, Gm37883, Col1a2, Gm44121,
Gm26556, Gm18006, Dlx6os2, C1galt1, ENSMUSG00000089890, Gm44129, Tmem106b, Gm44039, Gm36503, Gm36669, Gm18482, ENSMUSG00000107303, Fezf1, Ndufa5, Hyal5, Rbm28, Prrt4, Garin1b, Calu, Kcp, ENSMUSG00000097137, Strip2, ENSMUSG00000107012, Ube2h, 1700095J07Rik,
Cpa4, Gm37728, Gm14540, Gm43164, Bpgm, ENSMUSG00000060411, Stra8, Fam180a, Gm26008, Slc37a3, Tas2r137, Gm2663, 5830405F06Rik, ENSMUSG00000102622, Trbv13-3, Trbv19, Prss3, Gm38306, Or10ac1, Or2a52, Cul1, ENSMUSG00000052241, Zfp956, ENSMUSG00000108275, Zfp467,
Gm5111, Gm45021, Gimap8, ENSMUSG00000107481, Gm44226, Gm44219, Gsdme, Spmip4, Gm32479, Gm15050, ENSMUSG00000098435, ENSMUSG00000098717, ENSMUSG00000098969, Gm43967, Tril, Gm16499, Scrn1, Mturn, Gm28402, Ggct, ENSMUSG00000106152, ENSMUSG00000108260, Herc3, A530053G22Rik, Gm44289,
ENSMUSG00000106403, Igkv4-75, Igkv8-30, ENSMUSG00000106667, St3gal5, Retsat, Elmod3, Gm37736, Gm26640, Gm18402, ENSMUSG00000107440, 1700065L07Rik, Mtrnr2l7, ENSMUSG00000108264, Eva1a, ENSMUSG00000109556, Mob1a, Stambp, Tex261, ENSMUSG00000108525, Emx1, Sfxn5, Rab11fip5, Smyd5, Nat8f2,
Nat8f4, Tprkb, Timcc, Gm28719, Gm44386, Anxa4, Cfap92, Rab43, H1f10, ENSMUSG00000106591, Gata2, Sec61a1, Gm44430, Mcm2, Gm44278, ENSMUSG00000097693, 1810044D09Rik, A730049H05Rik, Gm43997, Suclg2, ENSMUSG00000084157, Gm44171, Gm26022, Rad18, Gm23244,
Gt(ROSA)26Sor, Camk1, Ttll3, Rpusd3, ENSMUSG00000107411, Gm43929, 6820426E19Rik, Zfp248, Rad52, ENSMUSG00000097831, Wnk1, Gm43934, A2ml1-ps, Gdf3, Vmn2r-ps34, ENSMUSG00000107600, Gm44007, C1ra, Phb2, Emg1, Lag3, ENSMUSG00000065765, Zfp384, Acrbp, 4930557K07Rik,
Gm18995, ENSMUSG00000106843, Gm42811, ENSMUSG00000056771, Gm19065, Tead4, Tulp3, Gm26770, Gm10069, ENSMUSG00000079295, ENSMUSG00000098268, Tas2r114, Gm43979, Tas2r136, ENSMUSG00000108263, Borcs5, H2aj, ENSMUSG00000105415, ENSMUSG00000108147, Gm30524, Gm43958, Slco1b2, Slco1a6, Slco1a5, Spx,
ENSMUSG00000107839, ENSMUSG00000107802, Sox5, Gm15499, Rassf8, Gm43909, ENSMUSG00000084291, Ppfibp1, Klhl42, E330012B07Rik, ENSMUSG00000108148, Ipo8, 2610017A05Rik, Gm44043, AU018091, Mir292, Mir292b, Cacng8, Gm9567, Gm44151, Gm18973, Sbk3, Nlrp4c, Zfp78, Peg3,
Usp29, ENSMUSG00000098657, Gm44697, Vmn2r-ps35, ENSMUSG00000098900, ENSMUSG00000110105, Vmn1r69, Vmn1r-ps56, Vmn1r-ps61, Gm29638, Zfp324, Vmn1r88, ENSMUSG00000092427, Nop53, ENSMUSG00000093249, Meis3, Gm45409, Ccdc9, Ppm1n, Polr1g, Mark4, ENSMUSG00000108360, Erf, Dmac2, Cyp2f2,
Rab4b, Blvrb, Pld3, 2310022A10Rik, Ttc9b, Map3k10, Gm26891, Psmc4, Rps16, ENSMUSG00000077711, Paf1, Med29, 1700028B04Rik, Pak4, Fam98c, ENSMUSG00000099098, Gm44632, Gm44954, Zfp382, ENSMUSG00000109509, Arhgap33os, Rbm42, Gm44567, Gm12774, Lsm14a,
ENSMUSG00000108732, Gm45096, ENSMUSG00000097509, Gm45078, LOC115486519, ENSMUSG00000071952, Zfp936, Lim2, Klk11, Gm45126, Pnkp, ENSMUSG00000109111, Cpt1c, Pth2, Sack1e, Lmtk3, ENSMUSG00000003271, Kcnj14, Uevld, Fancf, Gm44615, Gm44708, Gm44938, Gm44559, Gm44560,
Gm44829, ENSMUSG00000077191, Mir344c, Mir344, Mtmr10, Fan1, Gm45098, Gm45102, B130024G19Rik, ENSMUSG00000109021, Gm26176, ENSMUSG00000088683, ENSMUSG00000108788, Mrps11, Mrpl46, Rlbp1, Fanci, Mir9-3hg, Gm21057, Prc1, Whamm, Homer2, Gm45807, A530021J07Rik, Gm45838,
Abhd17c, ENSMUSG00000092199, Or14c44, Gm45541, ENSMUSG00000092372, Gm8183, Gm44996, Eed, Ccdc83, Tmem126b, Dlg2, Gm45183, Gm44678, Gm44677, Gm45129, Fam181b, Gm44602, Tenm4, Nars2, C230038L03Rik, Ndufc2, ENSMUSG00000109149, Gm45591, Arrb1, Xrra1,
Pold3, Ucp3, Art1, Rhog, Or52ab7, Or51l14, Or51ah3, Or52a5, Or51b6, Gm15133, Or52h9, Or52h7, Or52n2, Gm17990, Fhip1b, Or13n4, Or2ag19, Rbmxl2, Gm44773, Ovch2, Or5p56, ENSMUSG00000088237, Or5p70, Wee1, Adm,
ENSMUSG00000106046, Gm15994, Gm45614, Gm18780, 4933406I18Rik, Pde3b, Gm45025, Gm44777, Xylt1, Ccp110, Abca14, Mosmo, Ubfd1, Ears2, Cacng3, Zkscan2, Katnip, Gtf3c1, Coro1a, ENSMUSG00000064429, Dctpp1, Sephs2, Gm44729, Zfp764, Fbrs,
Ctf1, Rgs10, Inpp5f, Gm43580, Mcmbp, ENSMUSG00000108504, Ate1, Acadsb, Ikzf5, Oat, Eef1akmt2, Bnip3, Or13a24, Bet1l, Ric8a, Gm45785, Ifitm5, Ifitm3, Ifitm6, Lrrc56, Deaf1, Tspan4, Krtap5-26, Krtap5-5, Mrpl23,
Tspan32os, Gm44732, Slc67a1, Fadd, Insr, ENSMUSG00000086805, ENSMUSG00000092092, ENSMUSG00000108912, Gm45074, Gm39127, Myo16, 4833411C07Rik, 3930402G23Rik, Irs2, ENSMUSG00000084783, Cars2, ENSMUSG00000109986, Sox1, Gm33326, Gm15349, Upf3a, ENSMUSG00000106670, Defb38, ENSMUSG00000110574, Mrps31,
Golga7, Plpp5, ENSMUSG00000110222, Eif4ebp1, ENSMUSG00000083588, Smim18, Gm45817, ENSMUSG00000109880, Ppp1r3b, Gm35021, Dlc1, Gm45658, Cyp4v3, Fam149a, Rwdd4a, Trappc11, Ing2, ENSMUSG00000074357, Cldn24, ENSMUSG00000100706, 4930555F03Rik, Gm45554, Vegfc, ENSMUSG00000110047, Hpf1,
Sh3rf1, Tmem192, Gm45242, ENSMUSG00000064905, Gm7639, Gm24677, Csgalnact1, Atp6v1b2, Gm20422, Pbx4, Ncan, Nr2c2ap, Cope, Ddx49, Klhl26, Isyna1, Pgpep1, Iqcn, Slc5a5, Mir6769b, Cib3, Gm11034, ENSMUSG00000083922, ENSMUSG00000093276, Gm45706,
Gm45907, ENSMUSG00000064709, ENSMUSG00000110410, Gm45602, Gm39288, Gm17072, ENSMUSG00000110045, Clgn, Ndufb7, Ddx39a, Samd1, Yju2b, Ier2, Gm50464, Rad23a, Farsa, Get3, Gpt2, ENSMUSG00000090043, N4bp1, ENSMUSG00000098434, Adcy7, Tox3, Gm45639, Gm45641,
Gm6658, Rbl2, Mt1, Herpud1, Ccl17, Ciapin1, Coq9, Mmp15, Cfap20, Setd6, Gm26493, Cdh11, Gm22148, Ca7, Gm8798, ENSMUSG00000099465, Agrp, ENSMUSG00000080021, Pard6a, Acd, Pla2g15, Nfat5, Pkd1l3, Cog4, Sf3b3,
Ddx19b, Aars1, Exosc6, Pdpr, Gabarapl2, Adamts18, ENSMUSG00000089723, Mir7078, Sdr42e1, Crispld2, Gm18709, Gm28324, Slc7a5, ENSMUSG00000074052, Mvd, Aprt, Gm45893, Cdk10, Afg3l1, Drc4, Rhou, Urb2, Mir1967, ENSMUSG00000110482, Agt,
Sprtn, Exoc8, Gm26397, Mir101c, Casp1, Gm48640, ENSMUSG00000110887, Cep126, Gm16833, ENSMUSG00000111061, Gm47034, Gm7570, Ccdc82, Gm47089, Endod1, ENSMUSG00000111085, Izumo1r, Med17, Or7g18, Or7g21, Zfp26, Gm50491, Mir7081, Icam5, Gm26592,
Cdc37, Keap1, Qtrt1, Gm16853, Mir199a-1, Kank2, Zfp653, Gm16845, Gm49318, Ecsit, Zfp872, 1810064F22Rik, Dpy19l1, E130101E03Rik, Gm48272, Gm48330, Glb1l2, Igsf9b, Gm48902, Ntm, ENSMUSG00000097701, St14, Gm5916, Gm27218, ENSMUSG00000077483,
Gm18329, Ccdc15, Or8b8, Or8b36, Or8b101, Or8b41, Or8c18, Olfr908, Gm47449, ENSMUSG00000111708, Gm47085, Or8g18, Or10d1, AW551984, Or10d4c, Or8g52, Or4d5, Gm16095, ENSMUSG00000096263, Jhy, ENSMUSG00000110981, Tlcd5, ENSMUSG00000111415, Hyou1, ENSMUSG00000111088,
Gm47204, Cxcr5, Gm47964, ENSMUSG00000110864, 2900052N01Rik, Nxpe4, Rexo2, Gm39336, Hspb2, Gm25558, Sik2, Arhgap20, ENSMUSG00000032048, Poglut3, Tnfaip8l3, Dnaja4, Hykk, Gm7435, Ppcdc, Mpi, Hexa, Coro2b, Cln6, 2300009A05Rik, Gm16759,
Igdcc4, ENSMUSG00000111712, Spg21, Plekho2, Rbpms2, Fbxl22, Gm47110, Gm7787, C2cd4b, Gm22229, Aqp9, Gm32511, ENSMUSG00000089651, Gm47829, LOC118567730, Ddx43, Gm26377, ENSMUSG00000091147, Gm20648, Mei4, Gm48832, Dop1a, Snap91, Gm10634, Mthfsl,
Plod2, ENSMUSG00000065346, Pls1, Spsb4, Faiml, Dzip1l, Ky, Gm29143, Gm36957, Gm47328, Gm5372, Gm28548, Aste1, ENSMUSG00000118396, Gm37612, Gm23595, Gm17118, Nprl2, Cyb561d2, Hyal3, Slc38a3, Gm37436, Mir7088, 4930447F24Rik, Klhdc8b,
Dalrd3, Slc25a20, Col7a1, Kif9, Klhl18, Prss50, Epm2aip1, AU023762, 4930520O04Rik, ENSMUSG00000087925, Gm7780, Dync1li1, Tgfbr2, Golga4, Gm16295, Slc25a38, Gm26448, Eif1b, D830035M03Rik, Mir7090, Ss18l2, Higd1a, ENSMUSG00000111079, Gask1a, Gm35549,
Tmem42, Gm9856, Gm49323, Ccr9, Fyco1, Ccr1l1, Gm21836, Rbm3, Rbm3os, Ebp, 5730405O15Rik, Gm15029, Pgrmc1, Upf3b, Lamp2, ENSMUSG00000087390, Stag2, Gm37564, Sh2d1a, Apln, Fhl1, Vgll1, Gm14664, Eola1, LOC118568414,
Vma21, Gabre, Cetn2, Nsdhl, Haus7, Pnck, Arhgap4, Mir7091, ENSMUSG00000015290, F8, Fundc2, Gm15385, Vbp1, Gm14717, Zfx, Spin4, Gm14810, Foxo4, ENSMUSG00000082729, Gm25828, ENSMUSG00000098968, ENSMUSG00000098262, ENSMUSG00000088036, ENSMUSG00000085791, Gpr174,
ENSMUSG00000083037, ENSMUSG00000083699, ENSMUSG00000086452, ENSMUSG00000084047, Rpl36a, Nxt2, Gm15031, Mir652, Chrdl1, Rtl4, ENSMUSG00000084713, Maged2, ENSMUSG00000081331, Mir3113, Hsd17b10, Cypt3, Kctd12b, Prdx4, Pdha1, ENSMUSG00000082500, Gm15201, Txlng, Pir, Gemin8, ENSMUSG00000084920,
Frmpd4, Kdm5d, Eif2s3y, Tcea1, Gm37079, Gm19214, ENSMUSG00000103355, ENSMUSG00000086195, Gm37629, Vxn, Gm15818, Cops5, Cpa6, A830018L16Rik, Gm38380, Gm7593, Gm37444, Tmem70, ENSMUSG00000104133, Defb41, Paqr8, 6720483E21Rik, Tmem14a, Gm29107, B3gat2,
Fam135a, Gm37580, Gm9443, Adgrb3, Gm37211, Gm37011, Gm37895, Gm37724, Gm37905, Imp4, Vma22, Arhgef4, Smim39, ENSMUSG00000087589, ENSMUSG00000077939, Fam178b, Gm33533, ENSMUSG00000103159, ENSMUSG00000080054, Cnga3, ENSMUSG00000102984, ENSMUSG00000103531, Gm37707, Tbc1d8, 1700066B17Rik,
Gm16894, Il1r1, Gm17970, ENSMUSG00000053640, Gm20646, Gm37536, Ecrg4, Gm26352, Tex30, ENSMUSG00000089877, Gm38211, Gm18849, Gm8326, Gm38090, Tmeff2, Gm5253, Gm18301, Gls, Gm28178, Mstn, Gm34066, Ankrd44, ENSMUSG00000100944, ENSMUSG00000087022, 1700066M21Rik,
4930558J18Rik, Bzw1, Ndufb3, Hycc2, Flacc1, Casp8, ENSMUSG00000099752, Cdk15, Gm26813, Gm37531, Carf, ENSMUSG00000086795, Gm37039, ENSMUSG00000080785, Gm28083, ENSMUSG00000086009, Pard3b, Gm37205, Gm11599, ENSMUSG00000044689, Crygc, Crygb, Gm28845, Crygf, Gm37181,
ENSMUSG00000103706, Gm27934, Gm15668, Gm16076, Gm28580, Atic, ENSMUSG00000099707, 4933417E11Rik, Gm4319, Rpl37a, 6030407O03Rik, Gm37503, Catip, Prkag3, Fev, Mir375, Gm28902, Gmppa, Chpf, Tmem198, Sgpp2, Gm29187, Mrpl44, ENSMUSG00000099552, Fam124b,
Gm29125, Gm6189, Rhbdd1, Tm4sf20, ENSMUSG00000100744, Krtap28-13, Gm37989, Gm24555, Pid1, Gm37738, Slc16a14, Gm16038, G530012D18Rik, 4933407L21Rik, Nmur1, Gm37152, Kcnj13, Dgkd, Gm19582, ENSMUSG00000095942, Ugt1a5, Gm15376, Gm19589, 1700067G17Rik, C030007H22Rik,
Espnl, Gm17090, Erfe, Gm28381, Twist2, Gm29100, ENSMUSG00000101522, Ndufa10, Or9s15, Gm44099, Ankmy1, Rnpepl1, 5033417F24Rik, Fam174a, 4930598F16Rik, Slco4c1, Panct2, Gm29462, Cntnap5b, Gm28801, Gm28187, ENSMUSG00000099669, Gm28404, Relch, Pign,
Gm37779, Gm8080, Serpinb3a, Serpinb3d, Serpinb10, Cdh7, Zfp813-ps, Nifk, Gm23497, Tmem185b, 3830432H09Rik, Gm37219, Epb41l5, ENSMUSG00000101224, Gm17973, Cfap221, Dbi, 3110009E18Rik, En1, Insig2, Actr3, Gm28706, ENSMUSG00000101015, Mgat5, Gm38301,
Tmem163, Map3k19, Rab3gap1, Gm38026, ENSMUSG00000101535, Mir128-1, Gm16081, Gm15849, Tmem81, Mir6903, Optc, Fmod, Gm8618, Chi3l1, Kdm5b, Gm26642, Rnpep, Lmod1, Ipo9, Tnni1, Ascl5, Gm37759, Kif14, Rnu7-ps3, Gm37099,
Gm37124, ENSMUSG00000104291, Gm37423, Gm43544, Uchl5, Ro60, Gm25663, Gm29170, Gm38187, ENSMUSG00000080078, Gm19891, Rbm3-ps, Gm47995, Trmt1l, Tsen15, Apobec4, Ncf2, 1700040K01Rik, Gm46246, Rgsl1, Gm28286, BC034090, Abl2, Angptl1, ENSMUSG00000089536,
Mir1843b, Gm37757, Tnr, ENSMUSG00000073528, Gm37328, Gm38329, Gm38060, Mir214, Mettl13, Fmo1, Fmo6, Ntmt2, Kifap3, ENSMUSG00000102389, Gm20743, 4930568G15Rik, Sft2d2, Adcy10, Gm36972, ENSMUSG00000088618, Mael, Fam78b, Gm37982, Gm38381, Dusp12,
Gm26620, Fcrlb, Fcgr4, Pcp4l1, Adamts4, ENSMUSG00000103983, Gm37097, F11r, Gm9765, ENSMUSG00000073492, Gm37950, Cfap45, Dusp23, Gm24817, Aim2, Ifi206, Gm18752, Ifi202b, Ifi205, Or6n2, Or6k4, Fmn2, Exo1, Pld5, Gm37463,
Gm37280, Catspere2, Kif28, Gm37984, Acbd3, Sde2, Gm37431, Wdr26, Cnih3, Dnah14, Gm37018, Srp9, 1700047M11Rik, ENSMUSG00000102234, Disp1, ENSMUSG00000103451, Gm37800, C130074G19Rik, ENSMUSG00000077571, Mir664, Iars2, Gm37785, Slc30a10, Gm37491, Gm38155,
Gm37896, Kctd3, Gm28172, ENSMUSG00000097845, Flvcr1, Gm37168, Gm37432, ENSMUSG00000103653, Traf5, Gm26879, Rcor3, Gm10516, Gm37055, Hsd11b1, G0s2, Camk1g, Plxna2, ENSMUSG00000103867, Mir29b-2, Mir29c, Gm8155, Gm21781, Ccdc170, Esr1, Syne1,
Mtrf1l, ENSMUSG00000112179, Lrp11, ENSMUSG00000112146, Gm25682, 4930598N05Rik, Adgb, Rab32, Gm48721, Gm24343, Gm48844, Gm37299, Gm48068, Gm47703, Gm47710, Gm47770, Gm33104, Hbs1l, Gm48385, ENSMUSG00000097473, Slc2a12, Gm47787, Snora33, ENSMUSG00000080486, Gm15136
